IKZF2 (IKAROS family zinc finger 2)
Homo sapiens, ChEA3 tissue library, brain

Content: genes co-expressed with the factor in samples of this tissue

Co-expressed genes (300):
LRP2, ERBIN, CTD-2537I9.19, DDX6, ZNF541, SESN3, ARHGAP5, SEPHS1P7, MAN2A1, RP11-736I10.2, RP11-301G19.2, IL1RAPL1, TAOK1, VPS13C, MATR3, SP6, ZMYM2, BIRC6, WDFY3, OGT, FAM25BP, LIFR, RP11-534L6.3, NF1, CKAP5,
PPP1R9A, NMBR, GPATCH2L, TJP1, DNAJB14, AGPS, DST, DLC1, PIKFYVE, H2BW1, SLC2A3, SEMA3D, ZDBF2, ITGAV, EIF4B, ADD3, PCMTD1, HIPK3, RLIM, LNPEP, EFCAB6, MYO9A, ARAP2, CPLANE1, ATXN1,
AKAP11, SF3B1, HEATR5B, ATP2B1, HECTD1, PCDH9, GLG1, VCPIP1, KLHL24, TRIM2, FAT3, CTNND1, DMD, ZFYVE16, BMPR2, SUB1, GJA1, SLC8A1, GPBP1, TMED7, OGA, RELCH, EIF4E, USP34, TMEM106B,
TAS2R13, SACS, SECISBP2L, TRIP12, MAP3K2, PCM1, ANKRD20A10P, CAPN11, DNAJC10, ZNF460, EXOC6B, IL6ST, RNF217, BTAF1, LRATD2, TMPPE, MED13L, ZNF638, TMTC2, MACF1, PPM1A, BLTP1, ATP8A1, ZNF483, ZNF106,
AFF4, RP11-688H10.1, CLASP2, ATF2, DSP, MIB1, RBM27, DOCK9, ITGA9, CLDN6, SUCO, DYNLRB2, NRSN1, ITPR2, FMR1, DLG1, DYNC2H1, NEK1, ZYG11B, PLXDC2, AHNAK, RABGAP1L, DDX17, SLC44A1, SEMA3C,
ZBTB44, CDH1, FRYL, NBAS, UHMK1, NEK7, NCOA3, PHC3, PLCG2, SLC38A2, PCDH11X, USP9X, RP11-598O12.1, GPD2, QKI, ADAM10, DZIP3, RALGAPA1, PTK2, ANO5, KRT18P37, NFAT5, MBNL2, LDHB, ADGRL3,
FREM2, PRKAR1A, EPS15, AMOT, ZNF266, G3BP2, MPDZ, UBR2, ADAMTS18, UBR5, SHPRH, TMEM41B, YWHAZ, EPM2AIP1, PUS7L, CTNNB1, SPRED1, FUT9, UBA6, ANK2, FAM199X, PCNX1, ZBTB41, ZDHHC17, FAM169A,
ANKIB1, TTN, CAND1, ARHGEF12, MAN1A2, LAMP2, FNIP1, HERC4, TP53BP1, GOLGB1, PTPN11, SCN3A, SEC23A, PDE4D, PEG3, PICALM, ENTPD4, MED12L, BRAF, FEM1B, ANKAR, PRKAA2, UTRN, PCDH7, MGA,
RUFY3, ATP13A3, SAMD5, SMG1, FOCAD, LMBRD2, RBBP8P1, ANKRD28, KIAA1671, ANKRD50, FER, SH3BGRL2, CSRNP3, JMY, UNC5C, OPA1, ATAD1, ADAMTSL4, ACACA, STRN, ZDHHC20, SLC9A7, AKT3, USP32, ATM,
SNX13, SP3, ZNF207, HAPSTR1, TMTC1, LRBA, FTO, PDE4DIP, TULP4, PGAP1, LPGAT1, ZNF644, RPS3A, ZDHHC21, CEP170, PRTG, KDM6A, DMXL2, TSPYL1, CDK17, KCNA4, CEP350, RAB30, DOP1A, HACE1,
CPD, OSBPL8, MDGA2, CCNG1, TCP11L2, ARHGAP28, PJA2, ANKRD36BP2, EDEM3, SCAF8, PPP1R12A, MED13, MORC4, SEMA5A, ADGRV1, KIAA1217, LSAMP, PRKG1, BAG4, PALS1, NCKAP1, CPEB4, UBR3, RNGTT, RAPGEF2,
ALMS1, CDS2, ALCAM, TRPM7, PTAR1, RGPD6, TNIK, SCYL2, TMEM182, DENND4C, RP11-572P18.1, IGF1R, GPR180, TNKS, ATP8B4, SKIC3, KPNA5, RIMKLB, PTBP2, SBNO1, RAP2A, APC, TEX28, CTNNA3, AMER2
